# NADH dehydrogenase activity

Organism: Caenorhabditis elegans
Source: Gene Ontology annotations
Aspect: molecular function
Evidence codes: IBA biological aspect of ancestor

Catalysis of the reaction: NADH + H+ + acceptor = NAD+ + reduced acceptor.

Genes annotated directly: contributes to, IBA (4):
ND1, ND4, ndus-8, nduv-2

Further genes annotated to more specific terms (11):
- nuo-1 (NADH dehydrogenase)
- ND3 (NADH dehydrogenase subunit 3)
- nduf-7 (putative NADH dehydrogenase)
- nuo-5 (NADH-ubiquinone oxidoreductase 75 kDa subunit, mitochondrial)
- ND5 (NADH dehydrogenase subunit 5)
- nduf-2.2 (Complex I-49kD)
- ND2 (NADH dehydrogenase subunit 2)
- ndfl-4
- gas-1 (putative NADH dehydrogenase)
- ND6 (NADH dehydrogenase subunit 6)
- nuo-2 (NADH dehydrogenase)

Identifier: GO:0003954
Parent terms: is a oxidoreductase activity, acting on NAD(P)H
Child terms with annotated genes: NADH dehydrogenase (ubiquinone) activity (15)
